Organism: Homo sapiens
Source: Harmonizome dataset HMDB Metabolites of Enzymes
Set type: metabolite
Association: protein-metabolite associations by manual literature curation
Measurement: association by literature curation

Genes (34):
- LIPE (lipase E, hormone sensitive type)
- PNPLA3 (patatin like domain 3, 1-acylglycerol-3-phosphate O-acyltransferase)
- PNLIP (pancreatic lipase)
- PNPLA4 (patatin like domain 4, phospholipase and triacylglycerol lipase)
- PNLIPRP1 (pancreatic lipase related protein 1)
- MGLL (monoglyceride lipase)
- APOB (apolipoprotein B)
- LIPA (lipase A, lysosomal acid type)
- MTTP (microsomal triglyceride transfer protein)
- APOA4 (apolipoprotein A4)
- DGAT1 (diacylglycerol O-acyltransferase 1)
- CEL (carboxyl ester lipase)
- CETP (cholesteryl ester transfer protein)
- APOA1 (apolipoprotein A1)
- LIPF (lipase F, gastric type)
- APOE (apolipoprotein E)
- LPL (lipoprotein lipase)
- PLB1 (phospholipase B1)
- LIPG (lipase G, endothelial type)
- MOGAT2 (monoacylglycerol O-acyltransferase 2)
- LIPC (lipase C, hepatic type)
- APOA5 (apolipoprotein A5)
- CPT2 (carnitine palmitoyltransferase 2)
- CPT1B (carnitine palmitoyltransferase 1B)
- CD36 (CD36 molecule (CD36 blood group))
- CES1 (carboxylesterase 1)
- CPT1A (carnitine palmitoyltransferase 1A)
- P4HB (prolyl 4-hydroxylase subunit beta)
- DGAT2 (diacylglycerol O-acyltransferase 2)
- PNLIPRP2 (pancreatic lipase related protein 2 (gene/pseudogene))
- MOGAT3 (monoacylglycerol O-acyltransferase 3)
- SLC27A1 (solute carrier family 27 member 1)
- MOGAT1 (monoacylglycerol O-acyltransferase 1)
- APOC3 (apolipoprotein C3)

Gene set: TG(22:5(7Z,10Z,13Z,16Z,19Z)/22:4(7Z,10Z,13Z,16Z)/o-18:0)
Link: http://www.hmdb.ca/metabolites/HMDB55869
